Organism: Homo sapiens
Source: MSigDB 2026.2.Hs, GO biological process

Members (7):
APAF1 EME1 FBH1 MUS81 SLX4 SMC1A TIGAR

Gene set: GOBP_RESPONSE_TO_CELL_CYCLE_CHECKPOINT_SIGNALING
response to cell cycle checkpoint signaling
Exact source: GO:0072396
